protein-L-histidine N-pros-methyltransferase activity
Macaca mulatta, Gene Ontology annotations

Catalysis of the reaction: L-histidyl-[protein] + S-adenosyl-L-methionine = N(pros)-methyl-L-histidyl-[protein] + S-adenosyl-L-homocysteine.

Identifier: GO:0106370
Parent terms: is a N-methyltransferase activity; is a protein methyltransferase activity; is a S-adenosylmethionine-dependent methyltransferase activity
Aspect: molecular function
Evidence codes: IBA biological aspect of ancestor; IEA electronic annotation

Genes annotated directly (2):
- CARNMT1 (carnosine N-methyltransferase 1): enables, IEA
- METTL9 (methyltransferase 9, His-X-His N1(pi)-histidine): enables, IEA; IBA
